# Angiostrongyliasis

Organism: Homo sapiens
Source: Enrichr library Rare Diseases GeneRIF ARCHS4 Predictions
Set type: genes associated with a disease
Resource: https://www.ncbi.nlm.nih.gov/gene/about-generif

Genes (200):
RASSF5 CYBB TNIP1 LILRB2 NFKB1 PIK3R5 LSP1 LGALS9 APBB1IP IFI30 NRROS MYO1G TBXAS1 ARHGAP4 NLRC5 SLAMF1 TRAF1 RAB7B MOB3A STX11 HCLS1 C3AR1 ITGAX HLA-A SLAMF8
PSAP LCP1 CSK RIN3 TNFAIP8 ICAM1 PIM3 PRKCD KLF13 IRF9 NECAP2 TYMP ELF4 GNAI2 SBNO2 RELB BATF LAPTM5 VSIG4 SPI1 NINJ1 RHOG CTSZ RPS6KA1 TOM1
GPR137B NCKAP1L SLC43A2 LILRB1 CCR5 WIPF1 SELPLG PLEKHO2 PLEKHO1 CTSB KCNAB2 SLC15A3 GAK RAC2 DOCK2 ARHGAP45 IL4R CD86 CD163 OGFR RAPGEF1 DENND1C GRK2 TYROBP CAPZB
SQOR PPP1R18 NFKBIE CD48 HLA-E FNBP1 GRB2 PLCB2 ADA2 SIPA1 PRKCH TRPV2 HK3 PILRA CCR1 SIGLEC1 FCGRT ARRB2 GPSM3 CTLA4 PTPN6 PLAUR ARHGEF1 C1QA MSC
ANXA11 ADAM8 IRF5 FERMT3 CYBA VAV1 PSTPIP1 OSCAR LCP2 LITAF CTSD STXBP2 DUSP2 ARPC1B TMEM127 TMC8 MAN2B1 CYTH4 TFEB CYTH1 THEMIS2 GMIP VASP CSF1R FMNL3
ARAP1 MGAT1 PARVG CORO7 AMPD3 APOBR SASH3 CD68 MYO9B AKNA FMNL1 HLA-DPB1 SIRPA NAGK ADCY7 ACP5 ARID5A GM2A CD53 HCK ADORA2A TNFRSF14 PPM1M CMKLR1 GBP2
GRN EHD1 BCL3 FCER1G PTK2B CD3E CD4 FTL IL10RA ARHGAP27 LILRB4 CD14 STAT5A RASAL3 RUNX3 CTSS CD84 C5AR1 HLA-B EMP3 PIK3CD CORO1A CD274 ZC3H12A DOK2
LPXN CHST11 CAPG ARHGAP30 EFHD2 SIGLEC9 EMILIN2 WAS UNC93B1 NCF2 STAT6 SH3BP1 TMC6 NFKB2 SUN2 TAP1 IKZF1 CD40 C1QC LGMN TNFRSF1B JAK3 NPL TCIRG1 CTSH
